# viral translation

Organism: Homo sapiens
Source: Gene Ontology annotations
Aspect: biological process
Evidence codes: ISS sequence or structural similarity

A process by which viral mRNA is translated into viral protein, using the host cellular machinery.

Genes annotated directly (1):
- EIF2AK4 (eukaryotic translation initiation factor 2 alpha kinase 4): involved in, ISS

Further genes annotated to more specific terms (14):
- CSDE1 (cold shock domain containing E1)
- DENR (density regulated re-initiation and release factor)
- EIF2D (eukaryotic translation initiation factor 2D)
- EIF3A (eukaryotic translation initiation factor 3 subunit A)
- EIF3B (eukaryotic translation initiation factor 3 subunit B)
- EIF3D (eukaryotic translation initiation factor 3 subunit D)
- EIF3F (eukaryotic translation initiation factor 3 subunit F)
- EIF3G (eukaryotic translation initiation factor 3 subunit G)
- EIF3L (eukaryotic translation initiation factor 3 subunit L)
- MCTS1 (MCTS1 re-initiation and release factor)
- PCBP2 (poly(rC) binding protein 2)
- PTBP1 (polypyrimidine tract binding protein 1)
- SHFL (shiftless antiviral inhibitor of ribosomal frameshifting)
- SSB (small RNA binding exonuclease protection factor La)

Identifier: GO:0019081
Synonyms: viral protein anabolism; viral protein biosynthesis; viral protein biosynthetic process; viral protein formation; viral protein synthesis
Parent terms: is a viral process; part of viral gene expression
Child terms with annotated genes: IRES-dependent viral translational initiation (11); viral translational frameshifting (1); viral translational termination-reinitiation (5)
